Organism: Homo sapiens
Source: miEAA, GO Annotations indirect mature

microRNAs (5):
- hsa-miR-1225-5p
- hsa-miR-197-3p
- hsa-miR-26b-5p
- hsa-miR-346
- hsa-miR-615-3p

microRNA set: galactose catabolic process (GO:0019388)
